GO term: flavin-dependent sulfhydryl oxidase activity
Species: Arabidopsis thaliana
Database: Gene Ontology annotations
Description: Catalysis of the reaction: [protein]-dithiol + O2 = [protein]-disulfide + H2O2 using FAD as a cofactor, leading to formation of disulfide bridges in proteins.
Identifier: GO:0016971
Synonyms: flavin-linked sulfhydryl oxidase activity
Parent terms: is a protein-disulfide reductase activity; is a thiol oxidase activity
Aspect: molecular function
Evidence codes: IBA biological aspect of ancestor; IEA electronic annotation; ISS sequence or structural similarity

Genes annotated directly (5):
- ERO1 (endoplasmic reticulum oxidoreductins 1): enables, ISS; IEA
- Erv1 (Erv1/Alr family protein): enables, IEA; IBA
- QSOX1 (quiescin-sulfhydryl oxidase 1): enables, IEA; IBA
- ERO2 (endoplasmic reticulum oxidoreductins 2): enables, ISS; IEA
- QSOX2 (quiescin-sulfhydryl oxidase 2): enables, IEA; IBA
